Regulation of Mitotic Sister Chromatid Separation (GO:0010965)
Homo sapiens, Enrichr library GO Biological Process 2026

Set type: genes annotated to a Gene Ontology biological process
Resource: http://www.geneontology.org/

Genes (13):
ANAPC15 AURKB BIRC5 CCNB1 CDCA8 CDK5RAP2 DUSP1 INCENP KNL1 LCMT1 PRP4K TPR USP44
